Organism: Canis lupus familiaris
Source: Gene Ontology annotations
Aspect: biological process
Evidence codes: IEA electronic annotation

Genes annotated directly (1):
- AP2M1 (adaptor related protein complex 2 subunit mu 1): involved in, IEA

Further genes annotated to more specific terms (109):
A0A8I3N6N7 A0A8I3NAH0 A0A8I3P9Q7 A0A8I3PF02 A0A8I3RTL1 AMPH AP2A1 AP2B1 AP3B2 AP3D1 AP3M1 AP3M2 ATP6AP1 ATP6AP2 ATP6V0A4 ATP6V0C ATP6V0D1 ATP6V1A ATP6V1B2 ATP6V1D ATP6V1F ATP6V1G1 ATP6V1G2 ATP6V1G3 ATP6V1H
BLTP1 BRSK1 BSN CADPS CADPS2 CANX CAPN2 CPLX1 CPLX2 CPLX3 CPLX4 CTNNB1 DIAPH1 DNAJC6 DNM1 DNM3 DOC2B FCHO2 GIT1 GIT2 ITSN2 LOC119867035 MX1 MX2 NAPA
NLGN1 OPHN1 OTOF PICALM PIK3C3 PPFIA3 QTRT1 RAB3A RAB5A RIMS1 RIMS2 RIMS3 RIMS4 RPH3A SGIP1 SH3GL1 SH3GL2 SLC17A5 SLC17A6 SLC17A7 SLC17A8 SLC18A1 SLC18A2 SLC32A1 SNAP23
SNAP25 SNAP29 SNAP47 SNAP91 SNAPIN SNCA SNCB SNCG STON1 STX11 STX19 STX1B STX2 STXBP2 STXBP3 SV2A SYN1 SYN2 SYN3 SYNDIG1 SYNJ1 SYNJ2 SYT1 SYT11 SYT12
SYT13 SYT2 SYT4 SYT5 SYT7 SYT8 UNC13A UNC13B UNC13C

GO term: vesicle-mediated transport in synapse
Any vesicle-mediated transport that occurs in a synapse.
Identifier: GO:0099003
Parent terms: is a vesicle-mediated transport
Child terms with annotated genes: synaptic vesicle exocytosis (43); synaptic vesicle budding from endosome (1); postsynaptic neurotransmitter receptor internalization (3); synaptic vesicle cycle (109); clathrin-dependent synaptic vesicle endocytosis (3)
